Organism: Rattus norvegicus
Source: miEAA, GO Annotations indirect mature

microRNAs (1):
- rno-miR-290

microRNA set: progesterone receptor signaling pathway (GO:0050847)
